# calcium-dependent protein serine/threonine kinase activity

Organism: Homo sapiens
Source: Gene Ontology annotations
Aspect: molecular function
Evidence codes: IBA biological aspect of ancestor

Calcium-dependent catalysis of the reactions: ATP + a protein serine = ADP + protein serine phosphate; and ATP + a protein threonine = ADP + protein threonine phosphate.

Genes annotated directly: enables, IBA (6):
MKNK2, MKNK1, MAPKAPK2, CAMK4, MAPKAPK3, MAPKAPK5

Further genes annotated to more specific terms (6):
PRKCD, PRKCB, PRKCE, PRKCG, PRKCZ, PRKCA

Identifier: GO:0009931
Parent terms: is a protein serine/threonine kinase activity
Child terms with annotated genes: calcium,diacylglycerol-dependent serine/threonine kinase activity (6)
